# botulinum

Organism: Homo sapiens
Source: Harmonizome dataset GeneRIF Biological Term Annotations
Set type: biological term
Association: gene-biological term associations from literature-supported statements describing functions of genes
Measurement: association by literature curation

Genes (10):
- DNM1 (dynamin 1)
- SYT2 (synaptotagmin 2)
- SYT1 (synaptotagmin 1)
- SV2A (synaptic vesicle glycoprotein 2A)
- RAC1 (Rac family small GTPase 1)
- VAMP7 (vesicle associated membrane protein 7)
- SNAP25 (synaptosome associated protein 25)
- ARHGDIA (Rho GDP dissociation inhibitor alpha)
- FKBP5 (FKBP prolyl isomerase 5)
- RALA (RAS like proto-oncogene A)
